LINC01241
Homo sapiens, Enrichr library lncHUB lncRNA Co-Expression

Set type: genes whose expression correlates most with the named gene across public RNA-seq samples
Resource: https://amp.pharm.mssm.edu/lnchub/

Genes (100):
ASB18 ASCL5 ASPSCR1 BSX C15orf62 CACNB4 CATSPER4 CBLL2 CCDC144NL CD160 CRX CST8 CYLC2 DAND5 DAOA DEFB105A DEFB118 DEPDC4 DKK1 DKKL1 DLX3 DLX4 FAM221B FGF22 FGF3
FGF8 GALNTL5 GGH GJD4 GLT6D1 GOLGA6A GOLGA6B GOLGA6C GOLGA6D GOLGA6L2 GOLGA8F GOLGA8G GPR83 H2BC14 IL17RD IL23R KIR3DX1 KRT23 KRT26 KRT27 KRT31 KRT37 KRT39 KRT72 KRTAP3-1
LDHAL6B LYPD4 MSANTD1 MSX2 MT4 MTX3 NFILZ NOTUM NTMT2 OR10D3 OR10K1 OR13H1 OR2B3 OR4K2 OR5A1 OR5AP2 OR5W2 OR6S1 OR7A17 OR8B4 OR8B8 OR9Q1 OTOG PCDHB1 PROP1
PRR9 PRSS37 S100A3 SEC14L3 SHOX SLC19A4P SLC35G3 SLC35G4 SLC35G5 SPATA3 STPG2 TAAR5 TAS2R31 TEX47 TEX54 TMEM225 TMEM271 TRIM75 TSHZ2 UBE3D VSIG8 ZFHX4 ZNF124 ZNF286A ZNF793
